Organism: Homo sapiens
Source: miEAA, miRTarBase mature

microRNAs (2):
- hsa-miR-19a-3p
- hsa-miR-19b-3p

microRNA set: LOC613266
